Organism: Homo sapiens
Source: miEAA, miRPathDB GO Biological process mature

microRNAs (16):
hsa-miR-200c-3p, hsa-miR-200a-3p, hsa-miR-145-5p, hsa-miR-133b, hsa-miR-126-3p, hsa-miR-146a-5p, hsa-miR-125b-5p, hsa-miR-27a-5p, hsa-miR-200b-3p, hsa-miR-18a-5p, hsa-miR-429, hsa-miR-21-5p, hsa-miR-4313, hsa-miR-206, hsa-miR-34b-5p, hsa-miR-624-3p

microRNA set: digestive tract morphogenesis
